Organism: Homo sapiens
Source: DGIdb

Targets (14):
- ADRA1A (adrenoceptor alpha 1A): TEND, TdgClinicalTrial
- ADRA1B (adrenoceptor alpha 1B): TEND, TdgClinicalTrial
- ADRA1D (adrenoceptor alpha 1D): TEND, TdgClinicalTrial
- CHRM1 (cholinergic receptor muscarinic 1): TEND, TdgClinicalTrial
- CHRM2 (cholinergic receptor muscarinic 2): TEND, TdgClinicalTrial
- CHRM3 (cholinergic receptor muscarinic 3): TEND, TdgClinicalTrial
- CHRM4 (cholinergic receptor muscarinic 4): TEND, TdgClinicalTrial
- CHRM5 (cholinergic receptor muscarinic 5): TEND, TdgClinicalTrial
- CYP2D6 (cytochrome P450 family 2 subfamily D member 6 (gene/pseudogene)): PharmGKB
- DRD2 (dopamine receptor D2): inhibitor; ChEMBL, TTD
- DRD3 (dopamine receptor D3): inhibitor; ChEMBL, TEND, TdgClinicalTrial
- DRD4 (dopamine receptor D4): inhibitor; ChEMBL
- HRH1 (histamine receptor H1): TEND, TdgClinicalTrial
- HTR2B (5-hydroxytryptamine receptor 2B): TEND, TdgClinicalTrial

Compound: METHOTRIMEPRAZINE
